# MHC class I protein binding

Organism: Homo sapiens
Source: Gene Ontology annotations
Aspect: molecular function
Evidence codes: IBA biological aspect of ancestor; IDA direct assay; IEA electronic annotation; IMP mutant phenotype; IPI physical interaction; NAS non-traceable author statement; TAS traceable author statement

Binding to a major histocompatibility complex class I molecule; a set of molecules displayed on cell surfaces that are responsible for lymphocyte recognition and antigen presentation.

Genes annotated directly (12):
- ATP5F1A (ATP synthase F1 subunit alpha): enables, IDA PMID:17643490
- ATP5F1B (ATP synthase F1 subunit beta): enables, IDA PMID:17643490
- CD244 (CD244 molecule): enables, IDA PMID:20164429; IBA
- CD8A (CD8 subunit alpha): enables, NAS PMID:11131152
- CD8B (CD8 subunit beta): enables, NAS PMID:11131152; IEA
- DERL1 (derlin 1): enables, IDA PMID:15215855
- HLA-E (major histocompatibility complex, class I, E): enables, IDA PMID:9754572
- LILRB1 (leukocyte immunoglobulin like receptor B1): enables, IPI with UniProtKB:P08560 PMID:17869268; IDA (occurs in dendritic cell) PMID:18094328; IPI with UniProtKB:P08560 PMID:18094328; IMP PMID:18398485; 7 more
- LILRB2 (leukocyte immunoglobulin like receptor B2): enables, IDA PMID:14971032; IDA (occurs in osteoclast) PMID:18802077; IPI with HLA-A PMID:19124746; IPI with HLA-G PMID:20702625; 2 more
- TAPBP (TAP binding protein): enables, TAS PMID:12788224
- TUBB (tubulin beta class I): enables, IDA PMID:11120798
- TUBB4B (tubulin beta 4B class IVb): enables, TAS PMID:11120798

Genes annotated directly: enables, IEA (5):
MFSD6, TAP1, CD8B2, KLRK1, VCP

Identifier: GO:0042288
Synonyms: major histocompatibility complex class I binding
Parent terms: is a MHC protein binding
